GO term: ammonium homeostasis
Species: Caenorhabditis elegans
Database: Gene Ontology annotations
Description: Any biological process involved in the maintenance of an internal steady state of ammonium.
Identifier: GO:0097272
Synonyms: ammonia homeostasis
Parent terms: is a inorganic ion homeostasis
Aspect: biological process
Evidence codes: IBA biological aspect of ancestor

Genes annotated directly: involved in, IBA (6):
amt-2 amt-3 rhr-2 rhr-1 amt-1 amt-4
